Organism: Homo sapiens
Source: Enrichr library BioPlex 2017
Set type: proteins that physically interact with the named protein or belong to its complex
Resource: http://bioplex.hms.harvard.edu/

Genes (73):
- ABCA3 (ATP binding cassette subfamily A member 3)
- ABHD14A (abhydrolase domain containing 14A)
- ADAMTS2 (ADAM metallopeptidase with thrombospondin type 1 motif 2)
- ALG12 (ALG12 alpha-1,6-mannosyltransferase)
- ALG9 (ALG9 alpha-1,2-mannosyltransferase)
- B4GALNT1 (beta-1,4-N-acetyl-galactosaminyltransferase 1)
- B4GALT1 (beta-1,4-galactosyltransferase 1)
- BACE2 (beta-secretase 2)
- BPNT2 (3'(2'), 5'-bisphosphate nucleotidase 2)
- BTNL8 (butyrophilin like 8)
- CLSTN3 (calsyntenin 3)
- CNNM1 (cyclin and CBS domain divalent metal cation transport mediator 1)
- CSGALNACT2 (chondroitin sulfate N-acetylgalactosaminyltransferase 2)
- DAG1 (dystroglycan 1)
- DCBLD2 (discoidin, CUB and LCCL domain containing 2)
- DHFR2 (dihydrofolate reductase 2)
- DIPK1B (divergent protein kinase domain 1B)
- DNAJA4 (DnaJ heat shock protein family (Hsp40) member A4)
- DPY19L1 (dpy-19 like C-mannosyltransferase 1)
- ENTPD7 (ectonucleoside triphosphate diphosphohydrolase 7)
- EPHB4 (EPH receptor B4)
- GALNT12 (polypeptide N-acetylgalactosaminyltransferase 12)
- GALNT7 (polypeptide N-acetylgalactosaminyltransferase 7)
- GAS6 (growth arrest specific 6)
- GLB1L2 (galactosidase beta 1 like 2)
- GLRB (glycine receptor beta)
- GRID1 (glutamate ionotropic receptor delta type subunit 1)
- HLA-A (major histocompatibility complex, class I, A)
- HLA-B (major histocompatibility complex, class I, B)
- HLA-C (major histocompatibility complex, class I, C)
- HLA-DMB (major histocompatibility complex, class II, DM beta)
- HLA-DRA (major histocompatibility complex, class II, DR alpha)
- HLA-E (major histocompatibility complex, class I, E)
- HYAL2 (hyaluronidase 2)
- ITGAV (integrin subunit alpha V)
- ITPRIP (inositol 1,4,5-trisphosphate receptor interacting protein)
- JAG2 (jagged canonical Notch ligand 2)
- JMJD8 (jumonji domain containing 8)
- KCNJ8 (potassium inwardly rectifying channel subfamily J member 8)
- LARGE2 (LARGE xylosyl- and glucuronyltransferase 2)
- LMF2 (lipase maturation factor 2)
- LOC100294276
- LRP12 (LDL receptor related protein 12)
- MGAT1 (alpha-1,3-mannosyl-glycoprotein 2-beta-N-acetylglucosaminyltransferase)
- MR1 (major histocompatibility complex, class I-related)
- MTCH1 (mitochondrial carrier 1)
- MTNAP1 (mitochondrial nucleoid associated protein 1)
- NUS1 (NUS1 dehydrodolichyl diphosphate synthase subunit)
- NXPE3 (neurexophilin and PC-esterase domain family member 3)
- PGAP1 (post-GPI attachment to proteins inositol deacylase 1)
- PGAP6 (post-GPI attachment to proteins 6)
- PIGB (phosphatidylinositol glycan anchor biosynthesis class B)
- PIGQ (phosphatidylinositol glycan anchor biosynthesis class Q)
- PLXNA2 (plexin A2)
- POMT1 (protein O-mannosyltransferase 1)
- POMT2 (protein O-mannosyltransferase 2)
- PROS1 (protein S)
- PTPN1 (protein tyrosine phosphatase non-receptor type 1)
- PTPRK (protein tyrosine phosphatase receptor type K)
- SGCB (sarcoglycan beta)
- SLC47A1 (solute carrier family 47 member 1)
- SLC9A1 (solute carrier family 9 member A1)
- SLMAP (sarcolemma associated protein)
- SPCS2 (signal peptidase complex subunit 2)
- ST8SIA4 (ST8 alpha-N-acetyl-neuraminide alpha-2,8-sialyltransferase 4)
- TAFA4 (TAFA chemokine like family member 4)
- TCTN1 (tectonic family member 1)
- TMEM219 (transmembrane protein 219)
- TMEM231 (transmembrane protein 231)
- TMEM39A (transmembrane protein 39A)
- TMEM67 (transmembrane protein 67)
- TPST2 (tyrosylprotein sulfotransferase 2)
- WNT5A (Wnt family member 5A)

Set: TCTN2
